microRNA set: UAGCACA
Species: Homo sapiens
Database: miEAA, miRBase Seed family mature

microRNAs (1):
- hsa-miR-585-5p
